Organism: Mus musculus
Source: Enrichr library MGI Mammalian Phenotype Level 4 2024
Set type: genes associated with a phenotype
Resource: http://www.informatics.jax.org/

Genes (26):
Fscn2 Lmo7 Crx Ptpn6 Agtpbp1 Bbs4 Rdh13 Tulp1 Rs1 Cyp4v3 Abcb5 Ccdc66 Rorb Reep6 Cc2d2a C1qtnf5 Agpat3 Atf6 Uchl3 Ttc8 Pcare Prph2 Rpgr Mitf Crb1
Tub

Gene set: Abnormal Photoreceptor Inner Segment Morphology MP:0003730
